Gene set: EZH1
Species: Homo sapiens
Database: Harmonizome dataset Pathway Commons Protein-Protein Interactions
Description: enhancer of zeste 1 polycomb repressive complex 2 subunit. EZH1 is a component of a noncanonical Polycomb repressive complex-2 (PRC2) that mediates methylation of histone H3 (see MIM 602812) lys27 (H3K27) and functions in the maintenance of embryonic stem cell pluripotency and plasticity (Shen et al., 2008 [PubMed 19026780]).[supplied by OMIM, Mar 2009] (NCBI Entrez Gene Database, 2145)
Link: http://www.ncbi.nlm.nih.gov/gene/2145
Set type: interacting protein
Association: protein-protein associations from low-throughput or high-throughput protein-protein interaction data
Measurement: association by data aggregation

Genes (13):
AEBP2, E2F6, EED, EZH2, GATA4, HDAC2, JARID2, NRF1, RBBP4, RBBP7, SUZ12, UBC, ZMYND11
